regulation of T cell proliferation
Xenopus tropicalis, Gene Ontology annotations

Any process that modulates the frequency, rate or extent of T cell proliferation.

Identifier: GO:0042129
Synonyms: regulation of T lymphocyte proliferation; regulation of T-cell proliferation; regulation of T-lymphocyte proliferation
Parent terms: is a regulation of lymphocyte proliferation; is a regulation of T cell activation
Regulates: regulates T cell proliferation
Child terms with annotated genes: positive regulation of T cell proliferation (9); negative regulation of T cell proliferation (13); regulation of activated T cell proliferation (2); regulation of alpha-beta T cell proliferation (6)
Aspect: biological process
Evidence codes: IEA electronic annotation

Genes annotated directly (2):
- cd28 (CD28 molecule): acts upstream of or within, IEA
- ctla4 (cytotoxic T-lymphocyte associated protein 4): acts upstream of or within, IEA

Further genes annotated to more specific terms (16):
- cd80 (CD80 molecule)
- cd86 (T-lymphocyte activation antigen CD86)
- hhla2 (HHLA2 member of B7 family)
- igf2 (insulin like growth factor 2)
- igf3 (insulin-like growth factor 3)
- lgals9 (galectin 9)
- lgals9b (galectin 9B)
- lgals9c (lectin, galactoside-binding, soluble, 9C)
- LOC100489320
- LOC100496873 (uncharacterized LOC100496873)
- LOC101731191
- LOC105945375
- pdcd1lg2 (programmed cell death 1 ligand 2)
- sh3rf1 (SH3 domain containing ring finger 1)
- tnfrsf14 (TNF receptor superfamily member 14)
- tnfrsf21 (tumor necrosis factor receptor superfamily member 21)
